Organism: Homo sapiens
Source: ChEA3 tissue library, other lower GI
Content: genes co-expressed with the factor in samples of this tissue

Co-expressed genes (300):
SP1, ECPAS, UBR2, KDM3A, USP24, PDE8A, SPG11, MARCHF6, DOP1A, GPBP1L1, HEATR5B, DYRK1A, WDR11, BIVM-ERCC5, CTNNB1, RAPGEF2, ARFGEF1, PPP4R1, ALS2, CTNND1, TRAPPC11, ICE1, SETD2, RELCH, TRIP12,
ZC3H11A, CNOT1, MTMR4, DENND4C, CLTC, ATE1, SOS2, ARFGEF2, FOXJ3, NUP160, ADNP, PCF11, PANK3, SCAF8, HIPK1, LRPPRC, PRR14L, MAPK1, KIF13A, NCKAP1, RBM33, ATG2B, PPP6R3, MAP2K4, UBE4A,
NCOA2, KIDINS220, ATP11B, PPP4R3A, TRAPPC8, DIP2B, EPG5, MCMBP, RMND5A, PDS5A, ITPRID2, UBR5, CUL3, DNAJC13, CSDE1, DMXL1, ELP1, UBR1, TPP2, FBXO38, STAG1, COPB1, RGPD6, NCOA4, BLTP1,
SETX, SMCHD1, OPA1, ARHGEF9, NBR1, MAPK14, KBTBD2, UBR3, PARP4, JAK1, ZBTB5, NCBP1, KDM3B, NUP205, RAB3GAP2, SOS1, CDK13, DENND11, RHOT1, WAC, NPEPPS, MED13, DLG1, PUM2, PHKB,
OTULIN, CAND1, AVL9, POGK, NUP98, PICALM, PCNX1, SPAG9, ABCB10, AGFG1, CLCN3, RABEP1, NHLRC2, FBXO34, MED14, VPS13A, RALGAPA1, RYK, EIF4B, USP34, PIK3R4, DHX9, LRBA, SP3, ARHGAP12,
BRWD3, RBM12, CCDC93, AP5M1, TENT2, HECTD1, MTUS1, ERBIN, SNX13, SECISBP2, TOPBP1, RALGAPB, ARID2, COG3, ZZZ3, USP38, ASH1L, CCDC50, COPB2, KCTD3, ADAR, TCF20, ARHGEF12, NNT, SEC24B,
KDM4C, GTF2I, ZNF12, KIAA0232, NUP133, NF1, INPP4A, MKLN1, SLC35D1, TM9SF2, RASA1, NSD1, ZNF207, WWP1, RCOR1, AGO1, CPD, ZNF45, ENTPD4, PDE4DIP, VPS54, AQR, RNF169, WAPL, LRP6,
KDM6A, IPO8, MED23, SAP30L, REPS1, ZNF318, BICRAL, CAMK2D, EIF4EBP2, CAB39, DICER1, ZFYVE9, FAN1, GNA13, CEP192, PPM1A, TASOR2, MON2, CLASP2, EIF4G2, KDM7A, WDR48, SMAD4, LATS1, UHRF2,
HBP1, BMPR1A, ZBTB40, KCTD20, ANAPC1, ATL2, TRPM7, ZFP62, EEIG2, BTBD1, SEC24A, MSH6, OGT, CEMIP2, PJA2, SETD3, CDK17, SCYL2, GPRASP1, MRTFB, ZNF224, UBE3C, VAPA, CCDC6, UBTD2,
TRIM44, RAF1, ANKRD17, FBXL4, TBC1D9, AGO4, FAM135A, GLCE, EFR3A, XRCC5, EPC2, SF3B1, PAFAH1B1, ARL5A, TDRD7, TNKS, WDR33, EXOC2, KIF5B, BIRC6, HSPA8, NDUFS1, CUL4A, RAB11FIP1P1, ATXN7,
APAF1, TSC1, PPP1R15B, GRSF1, KIF1B, PSEN1, OXSR1, ACAP2, PON2, ARHGAP5, JMJD1C, ATP2B1, BCL2L11, XPO4, TET2, ZNF638, HNRNPLL, PPP2R5C, UBE3A, WDR7, GPSM2, NEK7, INO80, ZBED6, CAPN7,
APC, TMEM131, ARID1B, ATF7IP, ANKIB1, DDX47, ERCC6, MARCHF7, ABCD3, ZNF587B, AMER1, BRAF, USP33, DOCK9, ANKMY2, CDK8, ATAD2B, LARP4B, TNKS2, FEM1B, DOCK1, DST, BLTP3B, AP1G1, RARS2

Transcription factor: NR2C2 (nuclear receptor subfamily 2 group C member 2)
